Organism: Homo sapiens
Source: Harmonizome dataset GeneRIF Biological Term Annotations
Set type: biological term
Association: gene-biological term associations from literature-supported statements describing functions of genes
Measurement: association by literature curation

Genes (24):
- ALOX5 (arachidonate 5-lipoxygenase)
- BCL2A1 (BCL2 related protein A1)
- BPIFA1 (BPI fold containing family A member 1)
- CD40 (CD40 molecule)
- CDKN2A (cyclin dependent kinase inhibitor 2A)
- CORO1A (coronin 1A)
- CR2 (complement C3d receptor 2)
- FHIT (fragile histidine triad diadenosine triphosphatase)
- FOXP3 (forkhead box P3)
- JUN (Jun proto-oncogene, AP-1 transcription factor subunit)
- KLRG1 (killer cell lectin like receptor G1)
- MDM2 (MDM2 proto-oncogene)
- MMP9 (matrix metallopeptidase 9)
- MYC (MYC proto-oncogene, bHLH transcription factor)
- MYH9 (myosin heavy chain 9)
- NFKB1 (nuclear factor kappa B subunit 1)
- PDCD1 (programmed cell death 1)
- PDCD6IP (programmed cell death 6 interacting protein)
- PTGS2 (prostaglandin-endoperoxide synthase 2)
- SH2D1A (SH2 domain containing 1A)
- SHH (sonic hedgehog signaling molecule)
- TLR9 (toll like receptor 9)
- TP53 (tumor protein p53)
- TRAF3 (TNF receptor associated factor 3)

Set: epstein
